urethral intrinsic sphincter deficiency
Homo sapiens, Harmonizome dataset DISEASES Text-mining Gene-Disease Association Evidence Scores

Set type: disease
Association: gene-disease associations from automated text-mining of biomedical literature
Measurement: association by text-mining

Genes (19):
MEOX2, LPP, PURA, PARP15, MYBPC1, NPR1, GUCY2C, CASK, GPER1, ADCYAP1, MAOA, PIDD1, PCLAF, VIP, IGF1R, GLB1, BCR, MB, ALPP
